microRNA set: SLC38A10
Species: Homo sapiens
Database: miEAA, miRTarBase mature

microRNAs (1):
hsa-miR-26b-5p
